RANBP3 (Homo sapiens): relations recorded in curated interaction databases

RANBP3 interacts with ADGRG2 (HPRD) [PMID 15174051]; ADRA1B (HPRD) [PMID 15174051]; AGA (HPRD) [PMID 15174051]; AHSG (HPRD) [PMID 15174051]; ALB (IntAct/BioGRID/HPRD) [PMID 15174051]; AMPD3 (HPRD) [PMID 15174051]; ANKS1A (IntAct/BioGRID) [PMID 25814554]; AP1M1 (HPRD) [PMID 15174051]; AP4E1 (HPRD) [PMID 15174051]; APOA1 (HPRD) [PMID 15174051]; APOA2 (HPRD) [PMID 15174051]; APOA4 (HPRD) [PMID 15174051]; APOC1 (HPRD) [PMID 15174051]; APOC2 (HPRD) [PMID 15174051]; APOC3 (HPRD) [PMID 15174051]; APOE (HPRD) [PMID 15174051]; AR (BioGRID) [PMID 33640491]; ATM (HPRD) [PMID 15174051]; AURKA (BioGRID) [PMID 22939629]; BBC3 (HPRD) [PMID 15174051]; BIN1 (IntAct) [PMID 31413325]; BLZF1 (IntAct/BioGRID) [PMID 25416956, 31515488]; BSG (IntAct/BioGRID) [PMID 17353931]; C9orf78 (BioGRID) [PMID 35241646]; CABLES1 (HPRD) [PMID 15174051].
RANBP3 interacts with CAMTA1 (HPRD) [PMID 15174051]; CDC45 (HPRD) [PMID 15174051]; CDCP1 (HPRD) [PMID 15174051]; CEP44 (HPRD) [PMID 15174051]; CFB (HPRD) [PMID 15174051]; CFD (HPRD) [PMID 15174051]; CFH (HPRD) [PMID 15174051]; CFTR (IntAct) [PMID 36012204]; CHKB (HPRD) [PMID 15174051]; CHN2 (IntAct/BioGRID) [PMID 25814554]; CLCA2 (HPRD) [PMID 15174051]; CNOT1 (HPRD) [PMID 15174051]; CRB1 (HPRD) [PMID 15174051]; CROT (HPRD) [PMID 15174051]; CST3 (HPRD) [PMID 15174051]; CTSD (BioGRID) [PMID 24981860]; CTSL (HPRD) [PMID 15174051]; DCAF15 (BioGRID) [PMID 31452512]; DCD (HPRD) [PMID 15174051]; DEDD (IntAct/BioGRID) [PMID 17353931]; DERL1 (HPRD) [PMID 15174051]; DGKG (HPRD) [PMID 15174051]; DICER1 (HPRD) [PMID 15174051]; DMD (HPRD) [PMID 15174051]; DNAJA1 (BioGRID) [PMID 33957083].
RANBP3 interacts with DNAJB4 (BioGRID) [PMID 22863883]; DNAJC22 (BioGRID) [PMID 33957083]; DNAJC5G (BioGRID) [PMID 33957083]; E2F1 (BIND) [PMID 12808131]; ELAVL1 (BioGRID) [PMID 19322201]; F2 (HPRD) [PMID 15174051]; F7 (HPRD) [PMID 15174051]; FAF1 (BioGRID) [PMID 22863883]; FARSB (BioGRID) [PMID 22863883]; FGA (HPRD) [PMID 15174051]; FN1 (HPRD) [PMID 15174051]; GABBR1 (HPRD) [PMID 15174051]; GARIN5B (HPRD) [PMID 15174051]; GART (BioGRID) [PMID 22863883]; GBF1 (BioGRID) [PMID 31519766]; GCN1 (HPRD) [PMID 15174051]; GFAP (HPRD) [PMID 15174051]; GJC2 (HPRD) [PMID 15174051]; GMCL1 (BioGRID) [PMID 32296183]; GNS (BioGRID) [PMID 35831314]; GOLGA2 (BioGRID) [PMID 32296183]; GPX7 (BioGRID) [PMID 33961781]; GRAP2 (HPRD) [PMID 15174051]; GSN (HPRD) [PMID 15174051]; HIRIP3 (BioGRID) [PMID 22863883].
RANBP3 interacts with HOXA1 (BioGRID) [PMID 32296183]; HP (HPRD) [PMID 15174051]; HPX (HPRD) [PMID 15174051]; HSPA1A (BioGRID) [PMID 32687490]; HSPA1B (BioGRID) [PMID 32687490]; HSPA4L (BioGRID) [PMID 22863883]; HSPA7 (BioGRID) [PMID 32687490]; HSPH1 (BioGRID) [PMID 22863883]; IGDCC4 (HPRD) [PMID 15174051]; IGHG1 (HPRD) [PMID 15174051]; IGKC (HPRD) [PMID 15174051]; ITGA2 (HPRD) [PMID 15174051]; ITGB5 (HPRD) [PMID 15174051]; ITIH1 (HPRD) [PMID 15174051]; IVL (BioGRID) [PMID 24981860]; JADE1 (IntAct/BioGRID) [PMID 24981860]; JARID2 (HPRD) [PMID 15174051]; KCNMA1 (HPRD) [PMID 15174051]; KHK (BioGRID) [PMID 17353931]; KLHL20 (BioGRID) [PMID 32296183]; KLK3 (HPRD) [PMID 15174051]; KPNA4 (IntAct) [PMID 37219487]; KPNB1 (BioGRID) [PMID 35044719]; KPRP (BioGRID) [PMID 32296183]; KRT1 (HPRD) [PMID 15174051].
RANBP3 interacts with KRT10 (HPRD) [PMID 15174051]; KRT13 (HPRD) [PMID 15174051]; KRT14 (HPRD) [PMID 15174051]; KRT16 (HPRD) [PMID 15174051]; KRT5 (HPRD) [PMID 15174051]; KRT6A (HPRD) [PMID 15174051]; KRT6B (HPRD) [PMID 15174051]; KRT9 (HPRD) [PMID 15174051]; KRTAP1-3 (BioGRID) [PMID 32296183]; KRTAP10-8 (BioGRID) [PMID 25416956, 32296183]; KRTAP13-1 (BioGRID) [PMID 32296183]; KRTAP7-1 (BioGRID) [PMID 32296183]; LAT (HPRD) [PMID 15174051]; LDB3 (HPRD) [PMID 15174051]; MAGEL2 (BioGRID) [PMID 34265304]; MAX (BIND) [PMID 12808131]; MEOX1 (BioGRID) [PMID 25416956]; MIA2 (HPRD) [PMID 15174051]; MORN4 (BioGRID) [PMID 25416956, 32296183, 33961781]; MOV10 (BioGRID) [PMID 22658674]; MYC (BIND/IntAct) [PMID 12808131, 37219487]; MYL4 (HPRD) [PMID 15174051]; NAA40 (BioGRID) [PMID 33916271]; NAP1L1 (BioGRID) [PMID 22863883]; NCOA3 (HPRD) [PMID 15174051].
RANBP3 interacts with NCOR2 (IntAct) [PMID 37219487]; NLRC4 (HPRD) [PMID 15174051]; NPHS1 (HPRD) [PMID 15174051]; NTRK1 (BioGRID) [PMID 25921289]; NXF1 (BioGRID) [PMID 22658674]; OBSL1 (HPRD) [PMID 15174051]; OR2T6 (HPRD) [PMID 15174051]; OR3A2 (HPRD) [PMID 15174051]; OR8D2 (HPRD) [PMID 15174051]; PABPC1 (BioGRID) [PMID 35831314]; PALB2 (HPRD) [PMID 15174051]; PAX6 (BioGRID) [PMID 32296183]; PBX4 (BioGRID) [PMID 32296183]; PCDH1 (HPRD) [PMID 15174051]; PCED1B (HPRD) [PMID 15174051]; PDE4B (HPRD) [PMID 15174051]; PDZRN4 (HPRD) [PMID 15174051]; PEG3 (HPRD) [PMID 15174051]; PF4V1 (HPRD) [PMID 15174051]; PHLPP1 (BioGRID) [PMID 33397691]; PHPT1 (BioGRID) [PMID 22939629]; PLA2G4F (HPRD) [PMID 15174051]; PLAG1 (HPRD) [PMID 15174051]; PLEKHA4 (BioGRID) [PMID 31091453]; PLOD2 (BioGRID) [PMID 22863883].
RANBP3 interacts with POF1B (BioGRID) [PMID 24981860]; POU6F2 (HPRD) [PMID 15174051]; PPARG (BioGRID) [PMID 20026644]; PPAT (BioGRID) [PMID 22863883]; PPBP (HPRD) [PMID 15174051]; PPM1A (IntAct) [PMID 21960005]; PRG4 (HPRD) [PMID 15174051]; PRKN (BioGRID) [PMID 35256949]; PRSS3 (HPRD) [PMID 15174051]; QTRT2 (HPRD) [PMID 15174051]; RAN (IntAct/BioGRID/HPRD) [PMID 9637251, 11932251, 26344197]; RANBP2 (HPRD) [PMID 15174051]; RANGRF (BioGRID) [PMID 35271311]; RCC1 (IntAct/BioGRID/HPRD) [PMID 9637251, 11932251, 26344197]; RDH12 (BioGRID) [PMID 33961781]; RESF1 (HPRD) [PMID 15174051]; RGPD1 (BioGRID) [PMID 22939629]; RGPD2 (BioGRID) [PMID 22939629]; RGS20 (BioGRID) [PMID 32296183]; RHOA (IntAct) [PMID 34591642]; RICTOR (BioGRID) [PMID 35973513]; RLF (HPRD) [PMID 15174051]; RO60 (BioGRID) [PMID 22863883]; RPL24 (BioGRID) [PMID 22863883]; RPL27A (BioGRID) [PMID 22863883].
RANBP3 interacts with RYR2 (HPRD) [PMID 15174051]; SACS (HPRD) [PMID 15174051]; SAFB2 (BioGRID) [PMID 35831314]; SAMHD1 (BioGRID) [PMID 22863883]; SAR1B (BioGRID) [PMID 35271311]; SCAF1 (HPRD) [PMID 15174051]; SCN5A (HPRD) [PMID 15174051]; SEC61B (HPRD) [PMID 15174051]; SEMA6C (HPRD) [PMID 15174051]; SERPINB5 (BioGRID) [PMID 24981860]; SERPING1 (HPRD) [PMID 15174051]; SET (BioGRID) [PMID 22863883]; SETX (HPRD) [PMID 15174051]; SF1 (BioGRID) [PMID 22863883]; SF3A3 (BioGRID) [PMID 35831314]; SFN (BioGRID) [PMID 24981860]; SGO2 (HPRD) [PMID 15174051]; SGSM1 (BioGRID) [PMID 33961781]; SH3BP5 (HPRD) [PMID 15174051]; SLA2 (HPRD) [PMID 15174051]; SLC1A5 (HPRD) [PMID 15174051]; SLC25A13 (HPRD) [PMID 15174051]; SLC9A8 (HPRD) [PMID 15174051]; SMAD2 (IntAct) [PMID 21960005]; SMAD3 (IntAct) [PMID 21960005].
RANBP3 interacts with SMARCD1 (BioGRID) [PMID 26344197]; SMARCD3 (BioGRID) [PMID 26344197]; SMC4 (BioGRID) [PMID 35831314]; SNRPB (BioGRID) [PMID 35831314]; SORBS3 (HPRD) [PMID 15174051]; SPAST (HPRD) [PMID 15174051]; SPATA31A7 (HPRD) [PMID 15174051]; ST13 (HPRD) [PMID 15174051]; SUPT5H (BioGRID) [PMID 22863883]; SWAP70 (BioGRID) [PMID 22863883]; TAF1 (BIND) [PMID 12808131]; TEPSIN (BioGRID) [PMID 32296183]; THRAP3 (HPRD) [PMID 15174051]; TIAM1 (HPRD) [PMID 15174051]; TIPARP (BioGRID) [PMID 35439318]; TLN2 (HPRD) [PMID 15174051]; TMEM115 (HPRD) [PMID 15174051]; TRAF2 (BioGRID) [PMID 32296183]; TRAPPC11 (HPRD) [PMID 15174051]; TRIM67 (BioGRID) [PMID 36215168]; TSC22D1 (HPRD) [PMID 15174051]; TTN (HPRD) [PMID 15174051]; TTPAL (HPRD) [PMID 15174051]; TTR (HPRD) [PMID 15174051]; U2AF2 (BioGRID) [PMID 35831314].
RANBP3 interacts with UGP2 (BioGRID) [PMID 22863883]; XPO1 (BioGRID/HPRD) [PMID 11425870, 12176322, 20026644, 31326389, 35271311]; XPO7 (BioGRID) [PMID 22863883]; XRCC6 (BioGRID) [PMID 22863883, 30585729]; YWHAG (IntAct/BioGRID) [PMID 36931259]; YWHAH (IntAct/BioGRID) [PMID 36931259]; ZMIZ2 (BioGRID) [PMID 25416956]; ZNF232 (HPRD) [PMID 15174051]; ZNF292 (HPRD) [PMID 15174051]; ZRANB1 (BioGRID) [PMID 35944360].